Astrocyte Dysfunction and GABA Signaling Deficiency
Homo sapiens, Enrichr library Elsevier Pathway Collection

Set type: genes taking part in a curated pathway
Resource: http://www.transgene.ru/disease-pathways/

Genes (12):
- AQP4 (aquaporin 4)
- GAD1 (glutamate decarboxylase 1)
- GJA1 (gap junction protein alpha 1)
- GJB6 (gap junction protein beta 6)
- GLS2 (glutaminase 2)
- GLUL (glutamate-ammonia ligase)
- KCNJ10 (potassium inwardly rectifying channel subfamily J member 10)
- SLC1A2 (solute carrier family 1 member 2)
- SLC1A3 (solute carrier family 1 member 3)
- SLC32A1 (solute carrier family 32 member 1)
- SLC38A1 (solute carrier family 38 member 1)
- SLC38A3 (solute carrier family 38 member 3)
